Gene list: Anal and rectal polyp
Species: Homo sapiens
Database: Enrichr library PheWeb 2019
Set type: genes mapped to variants associated with a trait
Resource: http://pheweb.sph.umich.edu/

Genes (26):
- EPHA7 (EPH receptor A7)
- ASIC2 (acid sensing ion channel subunit 2)
- FSTL5 (follistatin like 5)
- MDN1 (midasin AAA ATPase 1)
- CXCL14 (C-X-C motif chemokine ligand 14)
- KCNMB2 (potassium calcium-activated channel subfamily M regulatory beta subunit 2)
- LHFPL5 (LHFPL tetraspan subfamily member 5)
- SMAD6 (SMAD family member 6)
- LYRM2 (LYR motif containing 2)
- MAP3K7 (mitogen-activated protein kinase kinase kinase 7)
- FAR1 (fatty acyl-CoA reductase 1)
- GJA10 (gap junction protein alpha 10)
- NME2 (NME/NM23 nucleoside diphosphate kinase 2)
- NME1 (NME/NM23 nucleoside diphosphate kinase 1)
- ZNF385D (zinc finger protein 385D)
- NME1-NME2 (NME1-NME2 readthrough)
- SRPK1 (SRSF protein kinase 1)
- TENM3 (teneurin transmembrane protein 3)
- BNC2 (basonuclin zinc finger protein 2)
- SSU72 (SSU72 homolog, RNA polymerase II CTD phosphatase)
- BCORL1 (BCL6 corepressor like 1)
- SDHAF3 (succinate dehydrogenase complex assembly factor 3)
- SCG2 (secretogranin II)
- ANKRD6 (ankyrin repeat domain 6)
- GUCY1A2 (guanylate cyclase 1 soluble subunit alpha 2)
- RIMKLA (ribosomal modification protein rimK like family member A)
